microRNA set: PRR5-ARHGAP8
Species: Homo sapiens
Database: miEAA, miRTarBase mature

microRNAs (39):
hsa-miR-6883-5p hsa-miR-1273h-5p hsa-miR-4769-5p hsa-let-7c-5p hsa-miR-4500 hsa-let-7e-5p hsa-miR-1233-5p hsa-let-7f-5p hsa-miR-30b-3p hsa-miR-6779-5p hsa-miR-3934-5p hsa-miR-4458 hsa-miR-6780a-5p hsa-let-7a-5p hsa-miR-6778-5p hsa-miR-519c-3p hsa-let-7d-5p hsa-miR-1324 hsa-miR-149-3p hsa-let-7i-5p hsa-miR-3689a-3p hsa-let-7g-5p hsa-miR-300 hsa-miR-3689b-3p hsa-miR-4728-5p
hsa-miR-6799-5p hsa-miR-7106-5p hsa-miR-3689c hsa-miR-519a-3p hsa-miR-6785-5p hsa-miR-4654 hsa-miR-4524b-3p hsa-miR-519b-3p hsa-let-7b-5p hsa-miR-381-3p hsa-miR-98-5p hsa-miR-4648 hsa-miR-552-3p hsa-miR-6882-5p
